Organism: Danio rerio
Source: Alliance of Genome Resources curated wild-type expression
Aspect: zebrafish anatomy

Genes expressed here (23):
- foxc1b (forkhead box C1b): (Hatching:Long-pec, RNA in situ) PMID:29777011
- fras1 (Fraser extracellular matrix complex subunit 1): (Hatching:Long-pec, RNA in situ) PMID:18816440
- etsrp (ETS1-related protein): (Pharyngula:Prim-25, RNA in situ) PMID:28746880
- hand2 (heart and neural crest derivatives expressed 2): (Pharyngula:Prim-25, RNA in situ) PMID:32061871; (Pharyngula:Prim-25, RNA in situ) PMID:18446220
- dlx6a (distal-less homeobox 6a): (Larval:Protruding-mouth, RNA in situ) PMID:16509892
- foxd2 (forkhead box D2): (Hatching:Long-pec, RNA in situ) PMID:29777011
- hoxb5b (homeobox B5b): (Larval:Protruding-mouth, RNA in situ) PMID:21688347
- dlx3b (distal-less homeobox 3b): (Larval:Day 4, RNA in situ) PMID:16509892
- hoxa5a (homeobox A5a): (Larval:Protruding-mouth, RNA in situ) PMID:21688347
- pthlhb (parathyroid hormone-like hormone b): (Pharyngula:Prim-5, RNA in situ) PMID:22761277; (Hatching:Long-pec, RNA in situ) PMID:22761277
- gja5a (gap junction protein, alpha 5a): (Larval:Day 4, RNA in situ) PMID:14704230
- dlx2a (distal-less homeobox 2a): (Pharyngula:Prim-25, RNA in situ) PMID:32061871; (Pharyngula:Prim-15, RNA in situ) PMID:23992145
- snai1a (snail family zinc finger 1a): (Hatching:Pec-fin, RNA in situ) PMID:8306883; (Pharyngula:Prim-25, RNA in situ) PMID:8306883
- hoxa4a (homeobox A4a): (Hatching:Long-pec, RNA in situ) PMID:18627100
- tshz2 (teashirt zinc finger homeobox 2): (Pharyngula:Prim-5, RNA in situ) PMID:20108322; (Pharyngula:Prim-25, RNA in situ) PMID:20108322
- tshz3b (teashirt zinc finger homeobox 3b): (Pharyngula:Prim-25, RNA in situ) PMID:20108322
- dlx5a (distal-less homeobox 5a): (Larval:Protruding-mouth, RNA in situ) PMID:16509892
- twist1a (twist family bHLH transcription factor 1a): (Hatching:Long-pec, RNA in situ) PMID:23165295
- dlx4b (distal-less homeobox 4b): (Hatching:Long-pec, RNA in situ) PMID:16509892
- hoxb4a (homeobox B4a): (Hatching:Long-pec, RNA in situ) PMID:18627100
- barx1 (BARX homeobox 1): (Hatching:Long-pec, RNA in situ) PMID:23109401
- pbx1a (pre-B-cell leukemia homeobox 1a): (Pharyngula:Prim-5, RNA in situ) PMID:20108353; (Hatching:Long-pec, RNA in situ) PMID:20108353; 3 more
- pthlha (parathyroid hormone-like hormone a): (Pharyngula:Prim-5, RNA in situ) PMID:22761277; (Hatching:Long-pec, RNA in situ) PMID:22761277

Further genes annotated to more specific terms (12):
stat4, klf2a, adarb1a, nkx2-5, brpf1, col15a1b, sox9a, gcm2, eif3ea, mir126a, cdh5, tie1

Structure: pharyngeal arch 6
Identifier: ZFA:0001609
Synonyms: branchial arch 4; gill arch 4; visceral arch 6
Parent terms: is a pharyngeal arch 3-7
Child terms with annotated genes: pharyngeal arch 6 skeleton (7); aortic arch 6 (7)
